Organism: Homo sapiens
Source: CellMarker 2.0
Tissue: Breast
Condition: normal

Marker genes (4):
- Caveolin-1: review (PMID 30816343)
- Galectin-1: review (PMID 30816343)
- α-SMA: review (PMID 30816343)
- PDGFRα/β: review (PMID 30816343)

Cell type: Cancer-associated fibroblast, Breast
Papers: Biological heterogeneity and versatility of cancer-associated fibroblasts in the tumor microenvironment. Oncogene 2019 (PMID 30816343)
